Organism: Homo sapiens
Source: Harmonizome dataset PFOCR Pathway Figure Associations 2024
Set type: pathway
Association: protein-pathway associations extracted from figures in published literature
Measurement: association by literature curation

Genes (9):
TNF, SCARB1, CYBA, CEACAM1, CEBPE, AGER, ASB3, AMH, TNFRSF9

Set: PMC2929310__F3
Transcript abundance patterns in Kawasaki disease patients with IVIG resistance (Pathway Figure Optical Character Recognition, )
Study: PMC2929310
Link: https://pfocr.wikipathways.org/figures/PMC2929310__F3.html
